PMC7392272 F2
Homo sapiens, Enrichr library PFOCR Pathways 2023

Study: PMC7392272
Set type: genes read from a pathway figure of a published paper
Resource: https://pfocr.wikipathways.org/

Genes (53):
ACTB, ACTG1, AFP, AJUBA, APC, APC2, AXIN1, AXIN2, BTRC, CCN2, CCND1, CCND2, CCND3, CSNK1D, CSNK1E, CTNNB1, DVL1, DVL2, DVL3, FBXW11, FGF1, FRMD1, FRMD6, GLI2, GSK3B,
ITGB2, LATS1, LATS2, LIMD1, MYC, NF2, PPL, RASSF1, RASSF6, SAV1, SERPINE1, SMAD1, SMAD2, SMAD3, SMAD4, SMAD7, SNAI2, SOX2, STK3, TEAD1, TEAD2, TEAD3, TEAD4, TGFB1, TP53BP2,
TRP53BP2, WWTR1, YAP1
